Organism: Homo sapiens
Source: DoRothEA
Confidence scale: A (highest, curated) to E (lowest, predicted from motifs or co-expression)

Confidence A, negative mode of regulation (11):
- TIMP1 (TIMP metallopeptidase inhibitor 1)
- COL1A1 (collagen type I alpha 1 chain)
- CYP19A1 (cytochrome P450 family 19 subfamily A member 1)
- IL1A (interleukin 1 alpha)
- AKT1 (AKT serine/threonine kinase 1)
- CTCF (CCCTC-binding factor)
- SERPINA3 (serpin family A member 3)
- AR (androgen receptor)
- THBD (thrombomodulin)
- COL1A2 (collagen type I alpha 2 chain)
- FN1 (fibronectin 1)

Confidence A, positive mode of regulation (153):
A2M, ABCB1, ADORA1, AGER, AGT, ALOX5AP, AMH, ATF3, B2M, BCL2, BCL2A1, BCL2L1, BCL3, BIRC2, BIRC3, BIRC5, BRCA1, BRCA2, BST1, CCL11, CCL2, CCL22, CCL3, CCL4, CCL5,
CCND1, CCND2, CCR7, CD40, CD40LG, CD58, CD69, CD74, CD80, CD83, CD86, CDK4, CFLAR, CFTR, CR2, CRMP1, CRP, CSF1, CSF2, CSNK2A1, CTSB, CXCL1, CXCL10, CXCL2, CXCL3,
CXCL5, CXCL8, CYP27B1, DEFB4A, EBI3, EDN1, EGFR, ELF3, F3, F8, FAS, FASLG, FBP1, FCGRT, GADD45A, GADD45G, GATA3, GDNF, GSTP1, HIF1A, HLA-F, HMOX1, HSD11B2, ICAM1, IER3,
IFNA1, IFNB1, IFNG, IL10, IL12A, IL12B, IL17C, IL18, IL1B, IL1RN, IL2, IL23A, IL2RA, IL4, IL5, IL6, IRF1, IRF4, IRF7, JUNB, KLK3, LPL, LTA, MADCAM1, MAT2A,
MICA, MMP13, MMP14, MMP2, MMP3, MMP9, MYB, MYC, NFKBIA, NOD2, NOLC1, NOS1, NOS2, NOS3, NQO1, PDE7A, PDGFB, PIGR, PLAU, PLAUR, PTAFR, PTGS2, PTHLH, PTPN13, RIPK2,
RRM2B, SAA2, SELE, SERPINB1, SERPINE1, SOCS3, SOD2, TBX21, TFF3, TFPI2, TLR2, TNC, TNF, TNFAIP3, TNFRSF10A, TNFRSF10B, TNFSF10, TP53, TRAF1, TRAF2, VCAM1, VEGFA, VEGFC, VEGFD, VIM,
VWF, WT1, XIAP

Transcription factor: NFKB1 (nuclear factor kappa B subunit 1)
